# CONE-ROD SYNAPTIC DISORDER SYNDROME, CONGENITAL NONPROGRESSIVE

Organism: Homo sapiens
Source: Rat Genome Database disease ontology annotations
Evidence codes: IAGP association of genotype and phenotype

A disease characterized by retinal and neurodevelopmental disease as well as occasional anomalies of glucose homeostasis. Patients exhibit low vision, photophobia, and nystagmus, and show an electronegative waveform in response to bright flash under dark adaptation on electroretinography, with severely reduced and delayed light-adapted responses. Neurodevelopmental features include poor to no language and autistic behaviors.

Genes annotated directly (1):
- RIMS2 (regulating synaptic membrane exocytosis 2): IAGP from ClinVar; IAGP from OMIM; IAGP from ClinVar PMID:25741868

Identifier: DOID:9003893
Synonyms: congenital nonprogressive cone-rod synaptic disorder syndrome; CRSDS
Parent terms: is a cone-rod dystrophy; is a Neurodevelopmental Disorders
